# dendritic spine membrane

Organism: Sus scrofa
Source: Gene Ontology annotations
Aspect: cellular component
Evidence codes: IBA biological aspect of ancestor; IEA electronic annotation

The portion of the plasma membrane surrounding a dendritic spine.

Genes annotated directly (3):
- SHISA8 (shisa family member 8): is active in, IBA
- SHISA7 (shisa family member 7): is active in, IBA
- SHISA9 (shisa family member 9): is active in, IBA | located in, IEA

Genes annotated directly: located in, IEA (6):
ATP6AP2, CLCN2, DAGLA, GPER1, ICAM5, TRPV1

Identifier: GO:0032591
Parent terms: is a neuron projection membrane; is a synaptic membrane; part of dendrite membrane; part of dendritic spine
